Simian immunodeficiency virus (MM251 ISOLATE): curated Gene Ontology annotations
Source: UniProt-GOA
Evidence codes: ISS sequence or structural similarity

host cell nucleus (cellular component, GO:0042025)
- vpr (Protein Vpr): located in, ISS
- vpx (Protein Vpx): located in, ISS
